negative regulation of transmembrane transport
Gallus gallus, Gene Ontology annotations

Any process that stops, prevents, or reduces the frequency, rate or extent of the directed movement of a solute from one side of a membrane to the other.

Identifier: GO:0034763
Synonyms: down regulation of transmembrane transport; down-regulation of transmembrane transport; downregulation of transmembrane transport; negative regulation of membrane transport
Parent terms: is a regulation of transmembrane transport; is a negative regulation of cellular process; is a negative regulation of transport
Regulates: negatively regulates transmembrane transport
Child terms with annotated genes: negative regulation of L-glutamate import across plasma membrane (1); negative regulation of long-chain fatty acid import across plasma membrane (3); negative regulation of D-glucose transmembrane transport (12); negative regulation of monoatomic ion transmembrane transport (16); negative regulation of polyamine transmembrane transport (2)
Aspect: biological process
Evidence codes: IEA electronic annotation

Genes annotated directly (2):
- OSR1 (odd-skipped related transciption factor 1): involved in, IEA
- STK39 (serine/threonine kinase 39): involved in, IEA

Further genes annotated to more specific terms (32):
SLC30A1, CBARP, OAZ1, A0A8V0YJ50, LOC107049501, KCNE5, YWHAE, CERS1, GRB10, THBS1, CAV1, APPL2, ARL6IP5, LOC101750560, MTNR1B, MTNR1A, COMMD1, INPP5K, SESTD1, GSTO2, OAZ2, CALM1, KCNH2, PRKCB, ISCU,
MMP9, NEDD4, GPR50, ENPP1, PCSK9, CTNND1, PID1
